regulation of cell shape
Dictyostelium discoideum, Gene Ontology annotations

Any process that modulates the surface configuration of a cell.

Identifier: GO:0008360
Parent terms: is a regulation of cell morphogenesis; is a regulation of biological quality
Child terms with annotated genes: establishment or maintenance of cell polarity regulating cell shape (1)
Aspect: biological process
Evidence codes: IBA biological aspect of ancestor; IMP mutant phenotype

Genes annotated directly (6):
- acaA (adenylate cyclase): acts upstream of or within, IMP PMID:15821137
- gefA (Ras guanine nucleotide exchange factor): involved in, IMP PMID:39990466
- mhcA (myosin II heavy chain): involved in, IMP PMID:8874966
- ngap (C2 domain-containing protein): involved in, IMP PMID:39990466
- rac1B (Rho GTPase): acts upstream of or within, IMP PMID:16415044 | involved in, IBA
- racE (Rho GTPase): involved in, IMP PMID:38405988; IBA

Genes annotated directly: involved in, IBA (19):
- gemA (Ras-related GTPase)
- rac1A (Rho GTPase)
- rac1C (Rho GTPase)
- racA (Rho GTPase)
- racB (Rho GTPase)
- racC (Rho GTPase)
- racD (Rho GTPase)
- racF1 (Rho GTPase)
- racF2 (Rho GTPase)
- racG (Rho GTPase)
- racH (Rho GTPase)
- racI (Rho GTPase)
- racJ (Rho GTPase)
- racL (Rho GTPase)
- racM (Rho GTPase)
- racN (Rho GTPase)
- racO (Rho GTPase)
- racP (Rho GTPase)
- racQ (Rho GTPase)

Further genes annotated to more specific terms (1):
- pkaC (PKA family protein kinase)
